ANGPT4 (Homo sapiens): relations recorded in MSigDB transcription factor motif sets

ANGPT4 has its expression controlled by MEF2A; OR5I1; REPIN1; TBP.